Organism: Homo sapiens
Source: miEAA, miRTarBase mature

microRNAs (108):
hsa-miR-3689b-3p, hsa-miR-4694-5p, hsa-miR-1976, hsa-miR-4524b-3p, hsa-miR-4692, hsa-miR-3202, hsa-miR-3929, hsa-miR-4722-3p, hsa-miR-4728-5p, hsa-miR-650, hsa-miR-1915-3p, hsa-miR-6840-3p, hsa-miR-3689a-3p, hsa-miR-3612, hsa-miR-6807-5p, hsa-miR-1247-3p, hsa-miR-6788-5p, hsa-miR-3689c, hsa-miR-3190-5p, hsa-miR-3116, hsa-miR-4645-5p, hsa-miR-4649-5p, hsa-miR-383-3p, hsa-miR-4726-3p, hsa-miR-373-5p,
hsa-miR-6727-3p, hsa-miR-6764-5p, hsa-miR-6780a-5p, hsa-miR-219b-3p, hsa-miR-3913-5p, hsa-miR-5196-5p, hsa-miR-9500, hsa-miR-6778-3p, hsa-miR-3152-3p, hsa-miR-21-3p, hsa-miR-302f, hsa-miR-548s, hsa-miR-371b-5p, hsa-miR-616-5p, hsa-miR-6883-5p, hsa-miR-550a-5p, hsa-miR-6771-5p, hsa-miR-609, hsa-miR-2392, hsa-miR-122b-3p, hsa-miR-6772-5p, hsa-miR-6785-5p, hsa-miR-146a-5p, hsa-miR-3141, hsa-miR-6799-5p,
hsa-miR-1258, hsa-miR-149-3p, hsa-miR-3122, hsa-miR-30c-1-3p, hsa-miR-4668-5p, hsa-miR-4673, hsa-miR-6746-5p, hsa-miR-4768-3p, hsa-miR-4537, hsa-miR-4455, hsa-miR-4478, hsa-miR-7977, hsa-miR-6499-3p, hsa-miR-1249-5p, hsa-miR-6729-5p, hsa-miR-2355-5p, hsa-miR-377-5p, hsa-miR-661, hsa-miR-4514, hsa-miR-1273h-5p, hsa-miR-340-3p, hsa-miR-4329, hsa-miR-6797-5p, hsa-miR-4747-5p, hsa-miR-1271-3p,
hsa-miR-371a-5p, hsa-miR-30c-2-3p, hsa-miR-485-5p, hsa-miR-887-5p, hsa-miR-1910-3p, hsa-miR-4257, hsa-miR-4279, hsa-miR-3926, hsa-miR-3179, hsa-miR-1827, hsa-miR-6827-3p, hsa-miR-550a-3-5p, hsa-miR-6779-5p, hsa-miR-6825-5p, hsa-miR-372-5p, hsa-miR-3613-3p, hsa-miR-6884-5p, hsa-miR-455-3p, hsa-miR-6511a-5p, hsa-miR-124-3p, hsa-miR-498-5p, hsa-miR-7106-5p, hsa-miR-26b-5p, hsa-miR-6513-5p, hsa-miR-2467-3p,
hsa-miR-2909, hsa-miR-6516-5p, hsa-miR-450a-1-3p, hsa-miR-4524a-3p, hsa-miR-1296-5p, hsa-miR-6086, hsa-miR-5002-3p, hsa-miR-30b-3p

microRNA set: CPM
